# axon terminus

Organism: Xenopus laevis
Source: Gene Ontology annotations
Aspect: cellular component
Evidence codes: ISS sequence or structural similarity

Terminal inflated portion of the axon, containing the specialized apparatus necessary to release neurotransmitters. The axon terminus is considered to be the whole region of thickening and the terminal button is a specialized region of it.

Genes annotated directly (3):
- flrt3.S (fibronectin leucine rich transmembrane protein 3 S homeolog): located in, ISS
- fmr1.L (fragile X messenger ribonucleoprotein 1 L homeolog): located in, ISS
- fmr1.S (fragile X messenger ribonucleoprotein 1 S homeolog): located in, ISS

Identifier: GO:0043679
Synonyms: axon terminal; nerve ending
Parent terms: is a neuron projection terminus; is a presynapse; part of distal axon
